Organism: Caenorhabditis elegans
Source: Gene Ontology annotations
Aspect: biological process
Evidence codes: IEA electronic annotation

Genes annotated directly (1):
- F59B2.3 (N-acetylglucosamine-6-phosphate deacetylase): involved in, IEA

GO term: negative regulation of UDP-N-acetylglucosamine biosynthetic process
Any process that stops, prevents or reduces the frequency, rate or extent of the UDP-N-acetylglucosamine biosynthetic process.
Identifier: GO:0106279
Parent terms: is a negative regulation of biosynthetic process; is a negative regulation of phosphorus metabolic process; is a negative regulation of nucleobase-containing compound metabolic process; is a negative regulation of small molecule metabolic process; is a regulation of UDP-N-acetylglucosamine biosynthetic process
Regulates: negatively regulates UDP-N-acetylglucosamine biosynthetic process
